Oculopharyngeal Muscular Dystrophy 2
Rattus norvegicus, Rat Genome Database disease ontology annotations

An autosomal dominant muscle disorder characterized by early-onset ptosis, ophthalmoplegia, dysphagia, variable respiratory insufficiency, and proximal limb muscle weakness. Caused by heterozygous mutation in the HNRNPA2B1 gene on chromosome 7p15.

Identifier: DOID:9000844
Synonyms: OPMD2
Parent terms: is a oculopharyngeal muscular dystrophy
Evidence codes: ISO sequence orthology

Genes annotated directly (1):
- Hnrnpa2b1 (heterogeneous nuclear ribonucleoprotein A2/B1): ISO from OMIM; ISO from ClinVar PMID:25741868
